Organism: Homo sapiens
Source: Rat Genome Database disease ontology annotations
Evidence codes: EXP inferred from experiment; IAGP association of genotype and phenotype

Genes annotated directly (1):
- FGFR1 (fibroblast growth factor receptor 1): EXP from CTD; IAGP from ClinVar; IAGP from OMIM; 15 more

Disease: osteoglophonic dysplasia
An osteochondrodysplasia characterized by rhizomelic dwarfism, craniosynostosis, prominent supraorbital ridge, depressed nasal bridge, nonossifying bone lesions, and multiple unerupted teeth that has material basis in heterozygous missense mutation in the FGFR1 gene on chromosome 8p11.23.
Identifier: DOID:0111532
Synonyms: Fairbank-Keats syndrome; OGD; osteoglophonic dwarfism
Parent terms: is a autosomal dominant disease; is a osteochondrodysplasia
